Organism: Caenorhabditis elegans
Source: WormEnrichr library Coexpression Predicted GO Biological Process 2018
Set type: genes predicted for the term from their co-expression with genes already linked to it

Genes (176):
scrm-8 T25B9.5 snf-2 C14C10.1 gsp-3 ZK970.8 snf-7 ncr-2 F59A3.8 T11F8.4 M7.7 C28A5.6 C08F8.6 C50F4.10 ZC581.2 F26A1.3 C33F10.12 wht-8 spe-19 msp-38 tag-191 F23C8.8 twk-37 cyc-2.2 spe-4
F21F3.2 T21G5.1 ttbk-2.1 ZC581.7 K11C4.1 fer-1 spe-41 F56F4.3 R11E3.1 K09E4.1 abt-1 gsp-4 T05C12.1 B0524.2 tag-344 wht-6 C10G11.8 abt-5 acdh-8 H05L14.1 cbs-2 fis-1 Y69E1A.3 zipt-11 marc-2
msp-77 R10D12.10 spe-8 C55C3.4 kin-5 spe-10 nkb-2 tag-314 spe-6 rnh-1.1 spe-12 C56G2.5 gskl-2 K06H7.8 R13H9.6 his-70 spe-15 cpb-2 spe-5 kin-26 rpn-6.2 C56A3.8 D2045.5 ZK507.3 Y116A8C.24
F37A4.5 ZK622.1 scrm-7 ZK354.2 F53C3.1 K07A3.3 snf-5 T25B9.4 clp-6 W03G9.5 F22B3.8 ZK666.8 kin-21 vps-25 pck-3 B0218.5 Y106G6E.1 F32B4.2 W03A5.1 cpb-1 mib-1 C06A8.6 W06F12.3 C18H7.4 D2024.1
catp-4 ttbk-8.2 spe-55 elo-8 F57B9.8 Y39G8C.2 T19D12.5 C25A8.5 gcy-2 clp-3 scrm-6 elo-7 cysl-4 C28F5.4 F59A6.4 ZK507.1 C27D8.1 ant-1.4 T05A7.6 ttbk-8.1 ttbk-2.2 F26E4.5 scrm-5 snf-9 F33D11.7
ZK354.6 T15B12.2 wht-4 W02B12.12 M05D6.1 C34B2.3 acl-13 alg-3 F25F2.1 glna-3 F35C11.3 R05H5.4 C35E7.10 C05C12.1 T05F1.8 kin-24 F38E1.3 hcp-2 C02G6.2 cdc-25.4 air-1 ZK1251.3 Y38H8A.4 fog-3 F36H12.9
sulp-6 alg-4 C27D6.11 Y69F12A.1 frk-1 kmo-2 wht-5 Y43C5B.2 C55B7.10 F41G3.5 Y52D5A.2 K09B11.5 Y47G6A.13 swt-4 C49C8.1 ant-1.3 uggt-2 W01B6.5 T06C10.3 snf-10 C14A4.13 C03C10.2 B0207.7 marc-1 ZK945.8
C09D4.3

Gene set: peptidyl-L-cysteine S-palmitoylation (GO:0018230)
